Signature: Breast_Broeks09_18genes
Species: Homo sapiens
Database: GeneSigDB
Description: Table 2. Top 25 significant genes  differentially expressed between radiation-associated and control tumors  identified with Significant Analysis of Microarrays (SAM) (List of Significant Genes for Delta = 1.444) Top 18 SAM ??negative?? genes
Tissue: Breast
Study organism: Human
Platform: Custom Oligo Array
Source paper: PMID 20117289, Table2b1

Genes (16):
- IGFBP5 (insulin like growth factor binding protein 5)
- S100A9 (S100 calcium binding protein A9)
- PHGDH (phosphoglycerate dehydrogenase)
- MPHOSPH6 (M-phase phosphoprotein 6)
- PTTG2 (pituitary tumor-transforming 2)
- ASNS (asparagine synthetase (glutamine-hydrolyzing))
- GALNT14 (polypeptide N-acetylgalactosaminyltransferase 14)
- MRPL15 (mitochondrial ribosomal protein L15)
- S100A8 (S100 calcium binding protein A8)
- FANCD2 (FA complementation group D2)
- NANOS1 (nanos C2HC-type zinc finger 1)
- SLC7A11 (solute carrier family 7 member 11)
- MARCO (macrophage receptor with collagenous structure)
- KIF20A (kinesin family member 20A)
- CP (ceruloplasmin)
- IL6ST (interleukin 6 cytokine family signal transducer)
